Set: pancreatic ductal adenocarcinoma cell
Species: Homo sapiens
Database: Harmonizome dataset TISSUES Text-mining Tissue Protein Expression Evidence Scores
Set type: tissue
Association: protein-tissue associations from automated text-mining of biomedical literature
Measurement: association by text-mining

Genes (48):
SMAD4, L1CAM, MVD, EZH2, TNFSF10, NRAS, TGFBR1, HRAS, KRAS, HNRNPA2B1, SORT1, LDHAL6A, CDX1, S100A6, TRPM8, SDC4, LDHB, SKP2, SMO, SPP1, ENO1, SHH, RIGI, UGT8, MIR191,
STK11, S100A4, LDHA, CHEK1, SMAD3, ATIC, CX3CR1, FOXP2, FASN, GLI1, SDC2, FOXM1, CD24, CDX2, SMAD2, GSN, TGFBR2, SREBF1, PXN, DKK2, AKT1, STAT3, XIAP
